Cell type: Basal cells, Prostate
Species: Mus musculus
Database: singleCellBase
Subtypes: Prostate basal cell
Papers: Single-cell transcriptomics identifies a distinct luminal progenitor cell type in distal prostate invagination tips | Single-cell RNA sequencing unveils an IL-10-producing helper subset that sustains humoral immunity during persistent infection
Tissue: Prostate

Markers, PMID 32807988 (2):
Krt5, Trp63

Markers, PMID 32934023 (1):
- Trp63 (transformation related protein 63)
